# positive regulation of ERAD pathway

Organism: Xenopus laevis
Source: Gene Ontology annotations
Aspect: biological process
Evidence codes: IEA electronic annotation

Any process that activates or increases the frequency, rate or extent of ERAD pathway.

Genes annotated directly (3):
- rnft1.L (ring finger protein, transmembrane 1 L homeolog): acts upstream of or within, IEA
- rnft2.L (ring finger protein, transmembrane 2 L homeolog): acts upstream of or within, IEA
- rnft2.S (ring finger protein, transmembrane 2 S homeolog): acts upstream of or within, IEA

Identifier: GO:1904294
Synonyms: positive regulation of endoplasmic reticulum-associated degradation; up regulation of endoplasmic reticulum-associated degradation; up regulation of ERAD pathway; up-regulation of endoplasmic reticulum-associated degradation; up-regulation of ERAD pathway; upregulation of endoplasmic reticulum-associated degradation
Parent terms: is a positive regulation of proteasomal protein catabolic process; is a regulation of ERAD pathway; is a positive regulation of response to endoplasmic reticulum stress
Regulates: positively regulates ERAD pathway
